Gene list: Basal cell carcinoma infundibulocystic
Species: Homo sapiens
Database: Enrichr library Rare Diseases AutoRIF ARCHS4 Predictions
Set type: genes associated with a disease
Resource: https://amp.pharm.mssm.edu/geneshot/

Genes (200):
ABCD1, ABR, ACP2, ACP5, ACSL5, ADAMDEC1, ADH1C, ANPEP, ANXA11, AOC1, AP1B1, APH1A, ARAP1, ARHGAP31, ARHGEF10L, ARHGEF11, ARHGEF2, ATP8B1, B3GNT3, BCL3, BTNL3, C1QA, C1QB, C1QC, C2,
CAPG, CAPN5, CASP5, CCL15-CCL14, CD14, CD4, CD81, CDC42EP5, CDH17, CDHR2, CDHR5, CDX1, CDX2, CEACAM1, CES2, CHMP4B, CLCA1, CLCA4, CLCN7, CLDN23, CLDN7, CLRN3, CMKLR1, CREG1, CSF1R,
CTDSP1, CTSA, CTSB, CTSD, CTSZ, CXCL16, CYFIP1, CYP27A1, CYP4F12, DMBT1, DNM2, EMILIN2, ENG, ENGASE, ENTPD8, EPCAM, EPS8L3, ETS2, FABP1, FAM3D, FCGBP, FCGRT, FURIN, FUT3, GAA,
GAK, GM2A, GMDS, GNA11, GNAI2, GNS, GPA33, GPR15LG, GRAMD4, GRN, GSN, GUCY2C, H6PD, HEXB, HNF4A, HSD11B2, IFI30, IFNGR2, IGHA1, IGHA2, IGHV3-74, IL13RA1, INF2, ISX, KCNQ1,
KHNYN, LAMP1, LASP1, LGALS3, LGALS4, LGALS9, LHFPL2, LRP1, LRP10, LYPD8, MALL, MAN2B1, MAPK13, MAPKAPK2, MGAT1, MGAT4B, MGLL, MINK1, MISP, MMP14, MOGAT2, MTMR11, MUC13, MVP, MYH14,
MYO15B, MYO1A, MYO1D, MYO9B, NAGLU, NBL1, NHERF4, NPC2, NR1H3, NR1I2, NUCB1, NXPE4, OLFM4, PARP4, PHGR1, PIGR, PLCB3, PLEKHM2, PLEKHO2, PLXND1, PNPLA6, PPARD, PPP1R14D, PRR15L, PSAP,
PTPRH, RAB20, RAB5C, RAPGEF1, REG4, RETNLB, RRBP1, SBNO2, SCAMP2, SDCBP2, SDF4, SELENOP, SIRPA, SLAMF8, SLC15A3, SLC26A3, SLC36A1, SLC37A2, SLC38A10, SLC9A3, SLCO2B1, SQOR, SRC, ST14, ST6GALNAC1,
STAB1, STAT6, TBC1D2B, TEP1, TGOLN2, TMBIM1, TMEM127, TMEM54, TNFRSF14, TNFRSF1A, TNFSF13, TNIP1, TNS3, TOM1, TPCN1, TPP1, TRIM31, TSPAN8, TTYH3, USH1C, VDR, VILL, VSIG4, WDR81, ZG16
